microRNA set: renal vesicle morphogenesis (GO:0072077)
Species: Mus musculus
Database: miEAA, GO Annotations indirect mature

microRNAs (2):
- mmu-miR-30e-5p
- mmu-miR-149-5p
